Organism: Homo sapiens
Source: Harmonizome dataset GO Biological Process Annotations 2023
Set type: biological process
Association: gene-biological process associations from curated gene annotations
Measurement: association by literature curation

Genes (13):
- A2M (alpha-2-macroglobulin)
- C4BPA (complement component 4 binding protein alpha)
- CR1 (complement C3b/C4b receptor 1 (Knops blood group))
- CD59 (CD59 molecule (CD59 blood group))
- SVEP1 (sushi, von Willebrand factor type A, EGF and pentraxin domain containing 1)
- CD55 (CD55 molecule (Cromer blood group))
- SERPING1 (serpin family G member 1)
- CD46 (CD46 molecule)
- CR2 (complement C3d receptor 2)
- C4BPB (complement component 4 binding protein beta)
- CR1L (complement C3b/C4b receptor 1 like)
- SUSD4 (sushi domain containing 4)
- VSIG4 (V-set and immunoglobulin domain containing 4)

Gene list: negative regulation of complement activation
Any process that stops, prevents, or reduces the frequency, rate or extent of complement activation. (Gene Ontology, GO_0045916)
Link: http://amigo.geneontology.org/amigo/term/GO_0045916
